Gene set: adh5
Species: Homo sapiens
Database: Harmonizome dataset GeneRIF Biological Term Annotations
Description: alcohol dehydrogenase 5 (class III), chi polypeptide. This gene encodes a member of the alcohol dehydrogenase family. Members of this family metabolize a wide variety of substrates, including ethanol, retinol, other aliphatic alcohols, hydroxysteroids, and lipid peroxidation products. The encoded protein forms a homodimer. It has virtually no activity for ethanol oxidation, but exhibits high activity for oxidation of long-chain primary alcohols and for oxidation of S-hydroxymethyl-glutathione, a spontaneous adduct between formaldehyde and glutathione. This enzyme is an important component of cellular metabolism for the elimination of formaldehyde, a potent irritant and sensitizing agent that causes lacrymation, rhinitis, pharyngitis, and contact dermatitis. The human genome contains several non-transcribed pseudogenes related to this gene. [provided by RefSeq, Oct 2008] (NCBI Entrez Gene Database, 128)
Set type: biological term
Association: gene-biological term associations from literature-supported statements describing functions of genes
Measurement: association by literature curation

Genes (3):
ADH5, XRCC3, ZBTB7A
